Organism: Homo sapiens
Source: miEAA, miRTarBase mature

microRNAs (57):
- hsa-miR-106b-5p
- hsa-miR-10a-3p
- hsa-miR-1184
- hsa-miR-1250-3p
- hsa-miR-1285-3p
- hsa-miR-130a-5p
- hsa-miR-141-3p
- hsa-miR-153-5p
- hsa-miR-155-5p
- hsa-miR-17-5p
- hsa-miR-182-5p
- hsa-miR-196a-3p
- hsa-miR-200a-3p
- hsa-miR-205-3p
- hsa-miR-23a-3p
- hsa-miR-23b-3p
- hsa-miR-23c
- hsa-miR-25-3p
- hsa-miR-3187-5p
- hsa-miR-32-5p
- hsa-miR-335-3p
- hsa-miR-33a-3p
- hsa-miR-363-3p
- hsa-miR-367-3p
- hsa-miR-3672
- hsa-miR-409-3p
- hsa-miR-421
- hsa-miR-4325
- hsa-miR-4329
- hsa-miR-4418
- hsa-miR-450b-5p
- hsa-miR-4760-3p
- hsa-miR-505-3p
- hsa-miR-509-3-5p
- hsa-miR-509-5p
- hsa-miR-5189-5p
- hsa-miR-518a-5p
- hsa-miR-527
- hsa-miR-548aw
- hsa-miR-5696
- hsa-miR-579-3p
- hsa-miR-6081
- hsa-miR-612
- hsa-miR-615-3p
- hsa-miR-661
- hsa-miR-664a-3p
- hsa-miR-664b-3p
- hsa-miR-6860
- hsa-miR-6864-3p
- hsa-miR-6874-5p
- hsa-miR-7156-3p
- hsa-miR-7159-5p
- hsa-miR-7703
- hsa-miR-873-3p
- hsa-miR-92a-3p
- hsa-miR-92b-3p
- hsa-miR-939-3p

microRNA set: UQCRFS1
